cellular oxidant detoxification
Canis lupus familiaris, Gene Ontology annotations

Any process carried out at the cellular level that reduces or removes the toxicity superoxide radicals or hydrogen peroxide.

Identifier: GO:0098869
Parent terms: is a cellular detoxification
Child terms with annotated genes: removal of superoxide radicals (16); cellular detoxification of hydrogen peroxide (1)
Aspect: biological process
Evidence codes: IEA electronic annotation

Genes annotated directly: involved in, IEA (62):
- A0A8I3MPJ5
- GPX6 (glutathione peroxidase 6)
- MGST2 (microsomal glutathione S-transferase 2)
- MPO (myeloperoxidase)
- CP (ceruloplasmin)
- PRDX4 (peroxiredoxin 4)
- HBQ1 (hemoglobin subunit theta 1)
- LOC609402 (hemoglobin subunit beta-like)
- TXNRD2 (thioredoxin reductase 2)
- PRDX5 (peroxiredoxin 5)
- UBIAD1 (UbiA prenyltransferase domain containing 1)
- A0A8I3PI24
- TXNRD3 (thioredoxin reductase 3)
- PRXL2A (peroxiredoxin like 2A)
- HBM (hemoglobin subunit mu)
- PXDN (peroxidasin)
- PTGS1 (prostaglandin-endoperoxide synthase 1)
- FABP1 (fatty acid binding protein 1)
- APOM (apolipoprotein M)
- ALOX5AP (arachidonate 5-lipoxygenase activating protein)
- SESN2 (sestrin 2)
- NXN (nucleoredoxin)
- LOC100855634 (hemoglobin subunit zeta-like)
- A0A8I3NY67
- TPO (thyroid peroxidase)
- LOC119870527 (chloride intracellular channel protein 1)
- A0A8I3PNA7
- A0A8I3N0Y4
- LPO (lactoperoxidase)
- A0A8I3NJR8
- PRDX3 (peroxiredoxin 3)
- GSTO2 (glutathione S-transferase omega 2)
- GPX1 (glutathione peroxidase 1)
- LOC485255 (hemoglobin subunit epsilon-2)
- PRDX6 (peroxiredoxin 6)
- GPX2 (glutathione peroxidase 2)
- HBB
- GPX3 (glutathione peroxidase 3)
- LTC4S (leukotriene C4 synthase)
- A0A8I3MQV8
- PXDNL (peroxidasin like)
- GPX7 (glutathione peroxidase 7)
- GPX4 (glutathione peroxidase 4)
- GPX8 (glutathione peroxidase 8 (putative))
- TXNRD1 (thioredoxin reductase 1)
- A0A8I3NWL4
- GSTO1 (glutathione S-transferase omega 1)
- GPX5 (glutathione peroxidase 5)
- EPX (eosinophil peroxidase)
- MGST3 (microsomal glutathione S-transferase 3)
- GSR (glutathione-disulfide reductase)
- TP53INP1 (tumor protein p53 inducible nuclear protein 1)
- DUOX2 (dual oxidase 2)
- MGST1 (microsomal glutathione S-transferase 1)
- PTGS2 (prostaglandin-endoperoxide synthase 2)
- SELENOT (selenoprotein T)
- HBA
- APOE (apolipoprotein E)
- SRXN1 (sulfiredoxin 1)
- PTGES (prostaglandin E synthase)
- GSTK1 (glutathione S-transferase kappa 1)
- SELENOS (selenoprotein S)

Further genes annotated to more specific terms (17):
SOD3, PRDX2, CCS, SOD1, MB, A0A8I3NHE7, SOD2, CYGB, APOA4, A0A8I3S5X5, PRDX1, A0A8I3NP28, MT-III, A0A8I3NXE5, NQO1, CAT, A0A8I3PR58
